ptgfr
Homo sapiens, Harmonizome dataset GeneRIF Biological Term Annotations

prostaglandin F receptor (FP). The protein encoded by this gene is member of the G-protein coupled receptor family. This protein is a receptor for prostaglandin F2-alpha (PGF2-alpha), which is known to be a potent luteolytic agent, and may also be involved in modulating intraocular pressure and smooth muscle contraction in uterus. Knockout studies in mice suggest that the interaction of PGF2-alpha with this receptor may initiate parturition in ovarian luteal cells and thus induce luteolysis. Two transcript variants encoding different isoforms have been found for this gene. [provided by RefSeq, Jul 2008] (NCBI Entrez Gene Database, 5737)

Set type: biological term
Association: gene-biological term associations from literature-supported statements describing functions of genes
Measurement: association by literature curation

Genes (3):
PTGS2, GJA1, PTGFR
